Organism: Homo sapiens
Source: Probes & Drugs

Targets (9):
- ALDH1A1 (aldehyde dehydrogenase 1 family member A1): biochemical pActivity 4.6
- AMPC: biochemical pActivity 4.85
- KDM4E (lysine demethylase 4E): biochemical pActivity 4.4
- KMT2A (lysine methyltransferase 2A): biochemical pActivity 4.45
- MEN1 (menin 1): biochemical pActivity 4.45
- NPSR1 (neuropeptide S receptor 1): biochemical pActivity 4.9
- NPY2R (neuropeptide Y receptor Y2): cellular pActivity 6.37
- PTPN11 (protein tyrosine phosphatase non-receptor type 11): biochemical pActivity 5.0
- WRN (WRN RecQ like helicase): biochemical pActivity 8.0

Compound: ML074
